Gene set: endoderm development
Species: Homo sapiens
Database: Harmonizome dataset GO Biological Process Annotations
Description: The process whose specific outcome is the progression of the endoderm over time, from its formation to the mature structure. The endoderm is the innermost germ layer that develops into the gastrointestinal tract, the lungs and associated tissues. (Gene Ontology, GO_0007492)
Link: http://amigo.geneontology.org/amigo/term/GO:0007492
Set type: biological process
Association: gene-biological process associations from curated gene annotations
Measurement: association by literature curation

Genes (22):
ARC, BPTF, DAB2, EPB41L5, EXT1, GATA4, GDF3, HHEX, HOXC11, KIF16B, LAMC1, MIXL1, NCKAP1, NKX2-1, NOTCH1, ONECUT1, OTX2, PAX9, PTHLH, SMAD3, SMAD4, TGFB1
